clarithromycin
Homo sapiens, Harmonizome dataset GeneRIF Biological Term Annotations

The 6-O-methyl ether of erythromycin A, clarithromycin is a macrolide antibiotic used in the treatment of respiratory-tract, skin and soft-tissue infections. It is also used to eradicate Helicobacter pylori in the treatment of peptic ulcer disease. It prevents bacteria from growing by interfering with their protein synthesis. (Chemical Entities of Biological Interest Ontology, CHEBI_3732)

Set type: biological term
Association: gene-biological term associations from literature-supported statements describing functions of genes
Measurement: association by literature curation

Genes (10):
- RELA (RELA proto-oncogene, NF-kB subunit)
- IL1B (interleukin 1 beta)
- ABCB1 (ATP binding cassette subfamily B member 1)
- KCNH2 (potassium voltage-gated channel subfamily H member 2)
- CYP3A5 (cytochrome P450 family 3 subfamily A member 5)
- TLR4 (toll like receptor 4)
- CYP2C19 (cytochrome P450 family 2 subfamily C member 19)
- HPSE (heparanase)
- NFKB1 (nuclear factor kappa B subunit 1)
- CYP3A4 (cytochrome P450 family 3 subfamily A member 4)
